Organism: Homo sapiens
Source: miEAA, miRPathDB Reactome mature

microRNAs (3):
hsa-miR-143-3p, hsa-miR-335-5p, hsa-miR-4539

microRNA set: Beta defensins
